membraneless organelle
Rattus norvegicus, Gene Ontology annotations

Organized structure of distinctive morphology and function, not bounded by a lipid bilayer membrane. Includes ribosomes, the cytoskeleton and chromosomes.

Identifier: GO:0043228
Synonyms: membrane-less organelle; non-membrane-bounded organelle; non-membrane-enclosed organelle
Parent terms: is a organelle
Child terms with annotated genes: intracellular membraneless organelle (6808); extracellular membraneless organelle (2)
Aspect: cellular component
Further genes annotated only to more specific terms: 6809
Evidence codes: ISS sequence or structural similarity

Genes annotated directly (1):
- Nlrp6 (NLR family, pyrin domain containing 6): is active in, ISS
